Organism: Homo sapiens
Source: DGIdb

Targets (6):
- AKT1 (AKT serine/threonine kinase 1): inhibitor, modulator; CIViC, ChEMBL, ClearityFoundationBiomarkers, GuideToPharmacology, TTD
- AKT2 (AKT serine/threonine kinase 2): inhibitor, modulator; ChEMBL, GuideToPharmacology
- AKT3 (AKT serine/threonine kinase 3): inhibitor, modulator; ChEMBL, GuideToPharmacology, TTD
- BRAF (B-Raf proto-oncogene, serine/threonine kinase): JAX-CKB
- PIK3CA (phosphatidylinositol-4,5-bisphosphate 3-kinase catalytic subunit alpha): JAX-CKB
- PTEN (phosphatase and tensin homolog): JAX-CKB

Compound: MIRANSERTIB
